# abdominal 6 dorsal bipolar neuron dbp

Organism: Drosophila melanogaster
Source: FlyBase phenotype annotations (phenotypic class, or the anatomical structure affected)

Any abdominal dorsal bipolar neuron dbp (FBbt:00002442) that has its soma located in some larval abdominal segment 6 (FBbt:00001753).

Genes whose perturbation gives this phenotype (1):
- spdo (sanpodo): spdo<K433> PMID:9550717; spdo<G104> PMID:9550717

Identifier: FBbt:00002448
Parent terms: is a larval abdominal 6 neuron; is a abdominal dorsal bipolar neuron dbp
